# deoxycytidyl transferase activity

Organism: Schizosaccharomyces pombe
Source: Gene Ontology annotations
Aspect: molecular function
Evidence codes: IBA biological aspect of ancestor

Catalysis of the insertion of a dCMP residue opposite a template abasic site in DNA.

Genes annotated directly (1):
- rev1 (deoxycytidyl transferase Rev1): enables, IBA

Identifier: GO:0017125
Parent terms: is a nucleotidyltransferase activity
